Organism: Homo sapiens
Source: Harmonizome dataset COMPARTMENTS Curated Protein Localization Evidence Scores
Set type: cellular component
Association: protein-cellular component associations by integrating evidence from manual literature curation
Measurement: association by literature curation

Genes (7):
- COL4A6 (collagen type IV alpha 6 chain)
- COL4A4 (collagen type IV alpha 4 chain)
- COL4A3 (collagen type IV alpha 3 chain)
- COL4A2 (collagen type IV alpha 2 chain)
- COL8A1 (collagen type VIII alpha 1 chain)
- COL4A5 (collagen type IV alpha 5 chain)
- COL4A1 (collagen type IV alpha 1 chain)

Set: network-forming collagen trimer
A collagen trimer that forms networks. (Gene Ontology, GO_0098642)
